Organism: Xenopus tropicalis
Source: Alliance of Genome Resources disease annotations
Evidence codes: IEA electronic annotation

Associated genes (1):
- antxr2 (ANTXR cell adhesion molecule 2): implicated via orthology, IEA based on Antxr2 (Rno)

Disease: anthrax disease
A primary bacterial infectious disease that results in infection located in skin, located in lung lymph nodes or located in gastrointestinal tract, has material basis in Bacillus anthracis, transmitted by contact with infected animals or animal products, transmitted by airborne spores or transmitted by ingestion of undercooked meat from infected animals and has symptom skin ulcer, has symptom nausea, has symptom poor appetite, has symptom bloody diarrhea, has symptom fever or has symptom shortness of breath.
Identifier: DOID:7427
Synonyms: anthrax
Parent terms: is a primary bacterial infectious disease; is a Bacillaceae Infections
